Regulator: SSX4 (SSX family member 4)
Species: Homo sapiens
Database: RegNetwork

Targets (1):
- HIF1A (hypoxia inducible factor 1 subunit alpha)
